Organism: Macaca mulatta
Source: Gene Ontology annotations
Aspect: molecular function
Evidence codes: IEA electronic annotation

Genes annotated directly (1):
- ADHFE1 (alcohol dehydrogenase iron containing 1): enables, IEA

GO term: hydroxyacid-oxoacid transhydrogenase activity
Catalysis of the reaction: (S)-3-hydroxybutanoate + 2-oxoglutarate = acetoacetate + (R)-2-hydroxyglutarate.
Identifier: GO:0047988
Parent terms: is a oxidoreductase activity, acting on CH-OH group of donors
